GO term: SUMO activating enzyme activity
Species: Bos taurus
Database: Gene Ontology annotations
Description: Catalysis of the activation of the proteolytically processed small ubiquitin-related modifier SUMO, through the formation of an ATP-dependent high-energy thiolester bond.
Identifier: GO:0019948
Synonyms: SMT3 activating enzyme; SUMO E1 activator enzyme
Parent terms: is a ubiquitin-like modifier activating enzyme activity
Aspect: molecular function
Evidence codes: IBA biological aspect of ancestor; IEA electronic annotation; ISS sequence or structural similarity

Genes annotated directly (2):
- SAE1 (SUMO1 activating enzyme subunit 1): contributes to, ISS | enables, IBA
- UBA2 (ubiquitin like modifier activating enzyme 2): enables, IEA
